microRNA set: GGGGCCG
Species: Gallus gallus
Database: miEAA, miRBase Seed family mature

microRNAs (3):
gga-miR-128-2-5p, gga-miR-128-1-5p, gga-miR-12245-5p
